Gene set: alopecia
Species: Homo sapiens
Database: Harmonizome dataset GWASdb SNP-Disease Associations
Description: A hypotrichosis that is characterized by a loss of hair from the head or body. (Human Disease Ontology, DOID_987)
Link: http://jjwanglab.org/gwasdb/gwasdb2/gwasdb2/go_trait/DOID:987
Set type: disease
Association: gene-disease associations by manual GWAS curation
Measurement: genetic association by data aggregation from genome-wide association and other genetic association studies

Genes (56):
- AR (androgen receptor)
- EDA2R (ectodysplasin A2 receptor)
- OPHN1 (oligophrenin 1)
- HEPH (hephaestin)
- HDAC9 (histone deacetylase 9)
- CIROZ (ciliated left-right organizer protein containing ZP-N domains)
- SPPL2C (signal peptide peptidase like 2C)
- SLC14A2 (solute carrier family 14 member 2)
- MAPT (microtubule associated protein tau)
- MAPT-AS1 (MAPT antisense RNA 1)
- KANSL1 (KAT8 regulatory NSL complex subunit 1)
- CRHR1 (corticotropin releasing hormone receptor 1)
- IL2RA (interleukin 2 receptor subunit alpha)
- ZNF407 (zinc finger protein 407)
- TSBP1 (testis expressed basic protein 1)
- MBNL2 (muscleblind like splicing regulator 2)
- SERPINB8 (serpin family B member 8)
- ST3GAL1 (ST3 beta-galactoside alpha-2,3-sialyltransferase 1)
- ALAD (aminolevulinate dehydratase)
- ACAP2 (ArfGAP with coiled-coil, ankyrin repeat and PH domains 2)
- PHLDB2 (pleckstrin homology like domain family B member 2)
- ZBTB16 (zinc finger and BTB domain containing 16)
- ITSN2 (intersectin 2)
- EPB41L4A (erythrocyte membrane protein band 4.1 like 4A)
- TMEM215 (transmembrane protein 215)
- SGK1 (serum/glucocorticoid regulated kinase 1)
- THRB (thyroid hormone receptor beta)
- SLC16A12 (solute carrier family 16 member 12)
- LGALS14 (galectin 14)
- LOC100288310
- MALRD1 (MAM and LDL receptor class A domain containing 1)
- STX17 (syntaxin 17)
- ITK (IL2 inducible T cell kinase)
- ST8SIA5 (ST8 alpha-N-acetyl-neuraminide alpha-2,8-sialyltransferase 5)
- NTM (neurotrimin)
- APOLD1 (apolipoprotein L domain containing 1)
- ST3GAL3 (ST3 beta-galactoside alpha-2,3-sialyltransferase 3)
- CPVL (carboxypeptidase vitellogenic like)
- MICA (MHC class I polypeptide-related sequence A)
- MUCL3 (mucin like 3)
- IQSEC3 (IQ motif and Sec7 domain ArfGEF 3)
- ZNF217 (zinc finger protein 217)
- OPCML (opioid binding protein/cell adhesion molecule like)
- ALPK1 (alpha kinase 1)
- BTNL2 (butyrophilin like 2)
- EHMT2 (euchromatic histone lysine methyltransferase 2)
- ACOX1 (acyl-CoA oxidase 1)
- STARD13 (StAR related lipid transfer domain containing 13)
- UNC5C (unc-5 netrin receptor C)
- THSD4 (thrombospondin type 1 domain containing 4)
- DCBLD1 (discoidin, CUB and LCCL domain containing 1)
- FNDC3B (fibronectin type III domain containing 3B)
- AFG2A (AAA ATPase AFG2A)
- CSMD1 (CUB and Sushi multiple domains 1)
- ZNF677 (zinc finger protein 677)
- UBE2E2 (ubiquitin conjugating enzyme E2 E2)
